Gene list: phosphatidyl
Species: Homo sapiens
Database: Harmonizome dataset GeneRIF Biological Term Annotations
Set type: biological term
Association: gene-biological term associations from literature-supported statements describing functions of genes
Measurement: association by literature curation

Genes (9):
CDH1, CDH13, EXOC7, INPP5E, LAG3, NR5A1, NR5A2, PIP5K1C, PTPRQ
